Thomsen disease
Homo sapiens, Alliance of Genome Resources disease annotations

A myotonia congenita that is characterized by muscle stiffness and an inability of the muscle to relax after voluntary contraction and that has material basis in heterozygous mutation in the gene encoding skeletal muscle chloride channel-1 (CLCN1) on chromosome 7q34.

Identifier: DOID:0081336
Synonyms: congenital myotonia, autosomal dominant form; generalized myotonia of Thomsen; Myotonia Congenita, Autosomal Dominant; THD; Thomsen's Disease; Thomsen Generalized Myotonia
Parent terms: is a autosomal dominant disease; is a myotonia congenita
Evidence codes: IAGP association of genotype and phenotype

Associated genes (1):
- CLCN1 (chloride voltage-gated channel 1): implicated, IAGP
